Organism: Schizosaccharomyces pombe
Source: PomBase single-locus phenotype annotations

Genes whose perturbation gives this phenotype (2):
- rqh1 (RecQ type DNA helicase Rqh1): rqh1delta (deletion, microscopy) PMID:28139976
- sir2 (histone deacetylase, Sirtuin family, NAD-dependent Sir2): sir2delta (deletion, microscopy) PMID:28139976

Phenotype: decreased replicative lifespan
A cell population phenotype in which the replicative lifespan of a cell population, i.e. the number of divisions cells in the population undergo before death, is lower than normal.
Identifier: FYPO:0005939
Synonyms: decreased cell population replicative lifespan; decreased population replicative lifespan; reduced replicative lifespan
Parent terms: is a cell population phenotype; is a abnormal phenotype
